Organism: Canis lupus familiaris
Source: Gene Ontology annotations
Aspect: biological process
Evidence codes: IBA biological aspect of ancestor; IEA electronic annotation

Genes annotated directly (3):
- DKC1 (dyskerin pseudouridine synthase 1): involved in, IBA; IEA
- NHP2 (NHP2 ribonucleoprotein): involved in, IBA
- NOP10 (NOP10 ribonucleoprotein): involved in, IBA; IEA

GO term: snRNA pseudouridine synthesis
The intramolecular conversion of uridine to pseudouridine in an snRNA molecule.
Identifier: GO:0031120
Parent terms: is a pseudouridine synthesis; is a snRNA modification
